procollagen-lysine 5-dioxygenase activity
Rattus norvegicus, Gene Ontology annotations

Catalysis of the reaction: L-lysyl-[collagen] + 2-oxoglutarate + O2 = (5R)-5-hydroxy-L-lysyl-[collagen] + succinate + CO2.

Identifier: GO:0008475
Parent terms: is a 2-oxoglutarate-dependent dioxygenase activity; is a catalytic activity, acting on a protein
Aspect: molecular function
Evidence codes: EXP inferred from experiment; IBA biological aspect of ancestor; IDA direct assay; IEA electronic annotation; IMP mutant phenotype; ISO sequence orthology; ISS sequence or structural similarity

Genes annotated directly (3):
- Plod1 (procollagen-lysine, 2-oxoglutarate 5-dioxygenase 1): enables, IDA PMID:11714250; IMP PMID:11714250; EXP PMID:7578263; IEA; 2 more
- Plod2 (procollagen lysine, 2-oxoglutarate 5-dioxygenase 2): enables, IEA; IBA; ISO
- Plod3 (procollagen-lysine, 2-oxoglutarate 5-dioxygenase 3): enables, EXP PMID:12878181; IEA; ISS; IBA; 1 more
